Organism: Homo sapiens
Source: Enrichr library Orphanet Augmented 2021
Set type: genes associated with a disease
Resource: http://www.orphadata.org/

Genes (101):
- SECISBP2L (SECIS binding protein 2 like)
- PPP2R3A (protein phosphatase 2 regulatory subunit B''alpha)
- RAPGEF2 (Rap guanine nucleotide exchange factor 2)
- DOCK7 (dedicator of cytokinesis 7)
- PLEKHA1 (pleckstrin homology domain containing A1)
- MAGI2 (membrane associated guanylate kinase, WW and PDZ domain containing 2)
- FER (FER tyrosine kinase)
- MBD5 (methyl-CpG binding domain protein 5)
- DYNC2H1 (dynein cytoplasmic 2 heavy chain 1)
- RBMS2 (RNA binding motif single stranded interacting protein 2)
- FNDC3B (fibronectin type III domain containing 3B)
- APC (APC regulator of Wnt signaling pathway)
- USP33 (ubiquitin specific peptidase 33)
- UBN2 (ubinuclein 2)
- FNDC3A (fibronectin type III domain containing 3A)
- FARP1 (FERM, ARH/RhoGEF and pleckstrin domain protein 1)
- BMPR2 (bone morphogenetic protein receptor type 2)
- PLEKHA5 (pleckstrin homology domain containing A5)
- WDFY3 (WD repeat and FYVE domain containing 3)
- CLOCK (clock circadian regulator)
- CPD (carboxypeptidase D)
- OPHN1 (oligophrenin 1)
- SRGAP1 (SLIT-ROBO Rho GTPase activating protein 1)
- CHD9 (chromodomain helicase DNA binding protein 9)
- HOOK3 (hook microtubule tethering protein 3)
- NPHP3 (nephrocystin 3)
- INTU (inturned planar cell polarity protein)
- SASH1 (SAM and SH3 domain containing 1)
- TBC1D8B (TBC1 domain family member 8B)
- UTRN (utrophin)
- PKN2 (protein kinase N2)
- RUFY2 (RUN and FYVE domain containing 2)
- MIGA1 (mitoguardin 1)
- ARPIN (actin related protein 2/3 complex inhibitor)
- VPS13B (vacuolar protein sorting 13 homolog B)
- AGO3 (argonaute RISC catalytic component 3)
- UGGT2 (UDP-glucose glycoprotein glucosyltransferase 2)
- CRYBG3 (crystallin beta-gamma domain containing 3)
- PIK3C2A (phosphatidylinositol-4-phosphate 3-kinase catalytic subunit type 2 alpha)
- KIF1B (kinesin family member 1B)
- ZBTB20 (zinc finger and BTB domain containing 20)
- WTIP (WT1 interacting protein)
- CC2D2A (coiled-coil and C2 domain containing 2A)
- KANSL1L (KAT8 regulatory NSL complex subunit 1 like)
- TAOK1 (TAO kinase 1)
- FGD4 (FYVE, RhoGEF and PH domain containing 4)
- KIF13A (kinesin family member 13A)
- RABGAP1 (RAB GTPase activating protein 1)
- SNX13 (sorting nexin 13)
- RASAL2 (RAS protein activator like 2)
- DOCK4 (dedicator of cytokinesis 4)
- REV3L (REV3 like, DNA directed polymerase zeta catalytic subunit)
- SBF2 (SET binding factor 2)
- ZYG11B (zyg-11 family member B, cell cycle regulator)
- AFF4 (ALF transcription elongation factor 4)
- MINDY2 (MINDY lysine 48 deubiquitinase 2)
- VPS13D (vacuolar protein sorting 13 homolog D)
- HEATR5A (HEAT repeat containing 5A)
- MYO9A (myosin IXA)
- CLIP1 (CAP-Gly domain containing linker protein 1)
- ARHGEF12 (Rho guanine nucleotide exchange factor 12)
- LRRTM2 (leucine rich repeat transmembrane neuronal 2)
- NF1 (neurofibromin 1)
- BTBD7 (BTB domain containing 7)
- ARHGAP5 (Rho GTPase activating protein 5)
- NAV1 (neuron navigator 1)
- MACF1 (microtubule actin crosslinking factor 1)
- ROCK2 (Rho associated coiled-coil containing protein kinase 2)
- ARHGAP21 (Rho GTPase activating protein 21)
- ERC1 (ELKS/RAB6-interacting/CAST family member 1)
- PEAK1 (pseudopodium enriched atypical kinase 1)
- ITSN1 (intersectin 1)
- LRP1 (LDL receptor related protein 1)
- EVI5 (ecotropic viral integration site 5)
- FCHO2 (FCH and mu domain containing endocytic adaptor 2)
- USP34 (ubiquitin specific peptidase 34)
- CPLANE1 (ciliogenesis and planar polarity effector complex subunit 1)
- EFHC1 (EF-hand domain containing 1)
- PLEKHM3 (pleckstrin homology domain containing M3)
- ARIH1 (ariadne RBR E3 ubiquitin protein ligase 1)
- PRDM5 (PR/SET domain 5)
- TMEM106B (transmembrane protein 106B)
- ASH1L (ASH1 like histone lysine methyltransferase)
- SPAG9 (sperm associated antigen 9)
- RUFY3 (RUN and FYVE domain containing 3)
- FTO (FTO alpha-ketoglutarate dependent dioxygenase)
- SAMD8 (sterile alpha motif domain containing 8)
- CDKL5 (cyclin dependent kinase like 5)
- BLTP1 (bridge-like lipid transfer protein family member 1)
- RNF217 (ring finger protein 217)
- NAV3 (neuron navigator 3)
- LPP (LIM domain containing preferred translocation partner in lipoma)
- TTBK2 (tau tubulin kinase 2)
- BAZ2B (bromodomain adjacent to zinc finger domain 2B)
- ZNF532 (zinc finger protein 532)
- GOLGB1 (golgin B1)
- KIDINS220 (kinase D interacting substrate 220)
- SPATA6 (spermatogenesis associated 6)
- NEDD4 (NEDD4 E3 ubiquitin protein ligase)
- MKLN1 (muskelin 1)
- ZFYVE16 (zinc finger FYVE-type containing 16)

Gene list: Charcot-Marie-Tooth disease type 4B2 ORPHA:99956
